# MP:0004184 abnormal baroreceptor physiology

Organism: Mus musculus
Source: Enrichr library MGI Mammalian Phenotype 2017
Set type: genes associated with a phenotype

Genes (9):
Adra1b Agtr2 Akap10 Avpr1a Cacna1b Fgf2 Gpsm1 Oxt REN
